Organism: Homo sapiens
Source: MSigDB 2026.2.Hs, GO biological process

Members (7):
- ZNF830 (zinc finger protein 830)
- BMPR1B (bone morphogenetic protein receptor type 1B)
- NPR2 (natriuretic peptide receptor 2)
- EREG (epiregulin)
- AMH (anti-Mullerian hormone)
- TNFAIP6 (TNF alpha induced protein 6)
- NPPC (natriuretic peptide C)

Gene set: GOBP_MAMMALIAN_OOGENESIS_STAGE
mammalian oogenesis stage
Exact source: GO:0022605
